Organism: Homo sapiens
Source: DSigDB
Evidence: ChEMBL activity

Targets (1):
- HSD17B10 (hydroxysteroid 17-beta dehydrogenase 10): Potency 39810.7 nM

Compound: Benzo[k]fluoranthene
